Drugs and their targets in the Therapeutic Target Database (DSigDB)
Organism: Homo sapiens

CHEMBL566918: inhibitor of ELANE
ST033221: inhibitor of ELANE
CHEMBL566475: inhibitor of ELANE
AGN-PC-04RHFQ: inhibitor of ELANE
CHEMBL56605: inhibitor of ELANE
ST033218: inhibitor of ELANE
TEI-8362: inhibitor of ELANE
CHEMBL567138: inhibitor of ELANE
CHEMBL566906: inhibitor of ELANE
Ici 200880: inhibitor of ELANE
CHEMBL269138: inhibitor of ELANE
kelatorphan: inhibitor of ENPEP, ANPEP
PSB-6426: inhibitor of ENTPD1
CHEMBL448652: inhibitor of EPHB2
CHEMBL558097: inhibitor of EPHX2
1,3-Diphenylurea: inhibitor of EPHX2
CHEMBL540430: inhibitor of EPHX2
CHEMBL551161: inhibitor of EPHX2
CHEMBL192549: inhibitor of EPHX2
CHEMBL560420: inhibitor of EPHX2
CHEMBL565950: inhibitor of EPHX2
CHEMBL245141: inhibitor of EPHX2
1-cyclohexyl-3-(4-methoxyphenyl)urea: inhibitor of EPHX2
CHEMBL1256164: inhibitor of EPHX2
CHEMBL477671: inhibitor of EPHX2
CHEMBL565960: inhibitor of EPHX2
CHEMBL1257755: inhibitor of EPHX2
CHEMBL551158: inhibitor of EPHX2
n-cyclohexyl-n'-decylurea: inhibitor of EPHX2
CHEMBL571898: inhibitor of EPHX2
CHEMBL561706: inhibitor of EPHX2
CHEMBL69663: inhibitor of EPHX2
CHEMBL1257633: inhibitor of EPHX2
CHEMBL551162: inhibitor of EPHX2
CHEMBL445531: inhibitor of EPHX2
CHEMBL576449: inhibitor of EPHX2
CHEMBL560030: inhibitor of EPHX2
4-{[(CYCLOHEXYLAMINO)CARBONYL]AMINO}BUTANOIC ACID: inhibitor of EPHX2
CHEMBL214943: inhibitor of EPHX2
CHEMBL559279: inhibitor of EPHX2
